negative regulation of gastric emptying
Mus musculus, Gene Ontology annotations

Any process that decreases the frequency, rate or extent of any gastric emptying process, the process in which the liquid and liquid-suspended solid contents of the stomach exit through the pylorus into the duodenum.

Identifier: GO:0120061
Parent terms: is a negative regulation of digestive system process; is a regulation of gastric emptying
Regulates: negatively regulates gastric emptying
Aspect: biological process
Evidence codes: IEA electronic annotation; ISO sequence orthology

Genes annotated directly (1):
- Nmu (neuromedin U): involved in, ISO; IEA
